Disease: Gaucher disease type 2
Species: Homo sapiens
Database: Orphanet rare diseases and associated genes
Description: Gaucher disease type 2 is the acute neurological form of Gaucher disease (GD). It is characterized by early-onset and severe neurological involvement of the brainstem, associated with an organomegaly and generally leading to death before the age of 2.
Identifier: ORPHA:77260
Parent terms: is a Gaucher disease; is a Neurometabolic disease; is a Cerebral lipidosis with dementia; is a Sphingolipidosis with epilepsy; is a Syndromic genetic disorder with strabismus; is a Secondary interstitial lung disease specific to childhood associated with a metabolic disease; is a Syndromic disorder with strabismus

Associated genes (1):
- GBA1 (glucosylceramidase beta 1): disease-causing germline mutation(s), PMID:20301446
